RecQ family helicase-topoisomerase III complex
Mus musculus, Gene Ontology annotations

A complex containing a RecQ family helicase and a topoisomerase III homologue (a member of the topoisomerase type IA subfamily); may also include one or more additional proteins; conserved from E. coli to human.

Identifier: GO:0031422
Synonyms: RecQ helicase-Topo III complex
Parent terms: is a DNA helicase complex; part of chromosome
Aspect: cellular component
Evidence codes: IBA biological aspect of ancestor; IEA electronic annotation; ISO sequence orthology

Genes annotated directly (4):
- Rmi1 (RecQ mediated genome instability 1): part of, IBA; IEA; ISO
- Blm (Bloom syndrome, RecQ like helicase): part of, ISO
- Top3a (topoisomerase (DNA) III alpha): part of, IBA; IEA; ISO
- Rmi2 (RecQ mediated genome instability 2): part of, IEA; ISO
